Organism: Rattus norvegicus
Source: Rat Genome Database disease ontology annotations
Evidence codes: ISO sequence orthology; ISS sequence or structural similarity

Genes annotated directly (16):
- Ctc1 (CST telomere replication complex component 1): ISO from ClinVar PMID:16199547
- Dkc1 (dyskerin pseudouridine synthase 1): ISO from OMIM; ISO from ClinVar PMID:10364516; ISO PMID:10364516; 6 more
- Gar1 (GAR1 ribonucleoprotein): ISO from CTD PMID:22299032
- Nhp2 (NHP2 ribonucleoprotein): ISO from ClinVar PMID:16199547
- Nop10 (NOP10 ribonucleoprotein): ISO from ClinVar
- Npm1 (nucleophosmin 1): ISO from ClinVar PMID:15659725; ISO from CTD PMID:31570891
- Parn (poly(A)-specific ribonuclease): ISO from ClinVar PMID:16199547
- Pot1 (protection of telomeres 1): ISO from ClinVar PMID:25741868
- Ten1 (TEN1 subunit of CST complex): ISS from MouseDO
- Terc (telomerase RNA component): ISO from ClinVar PMID:11574891; ISO from CTD PMID:17785587
- Tert (telomerase reverse transcriptase): ISO from ClinVar PMID:15814878; ISO from CTD PMID:16247010
- Tinf2 (TERF1 interacting nuclear factor 2): ISO from ClinVar PMID:16199547; ISO from CTD PMID:18252230; ISS from MouseDO
- Tp53 (tumor protein p53): ISS from MouseDO
- Tyms (thymidylate synthetase): ISO from ClinVar PMID:25741868
- Wrap53 (WD repeat containing, antisense to TP53): ISO from ClinVar PMID:25741868
- Zcchc8 (zinc finger CCHC-type containing 8): ISO from ClinVar PMID:25741868

Further genes annotated to more specific terms (10):
Acd, Dtna, Ldb3, Dclre1b, Pkp2, Inpp4a, Tnxb, Scn5a, Rtel1, Jup

Disease: dyskeratosis congenita
A skin disease characterized by cutaneous pigmentation, premature graying, dystrophy of the nails, leukoplakia of the oral mucosa, continuous lacrimation due to atresia of the lacrimal ducts, often thrombocytopenia, anemia, testicular atrophy in the male carriers and predisposition to cancer.
Identifier: DOID:2729
Parent terms: is a digenic disease; is a Skin Abnormalities; is a Genetic Skin Diseases
Child terms with annotated genes: digenic dyskeratosis congenita (1); X-linked dyskeratosis congenita (5); Autosomal Dominant Dyskeratosis Congenita (6); Autosomal Recessive Dyskeratosis Congenita (14)
